Organism: Homo sapiens
Source: TFLink, small- and large-scale evidence (part 3 of 5)

Targets, continued:
IRGQ, IRS1, IRS2, IRS4, IRX1, IRX2, IRX2-DT, IRX3, IRX5, IRX6, ISCA1, ISCA2, ISCU, ISG15, ISG20, ISG20L2, ISL1, ISL2, ISLR2, ISM1, ISM2, ISOC1, ISOC2, IST1, ISY1,
ISYNA1, ITCH, ITFG1, ITFG2, ITGA1, ITGA11, ITGA2, ITGA3, ITGA4, ITGA5, ITGA6, ITGA7, ITGA8, ITGA9, ITGAE, ITGAM, ITGAV, ITGB1, ITGB1BP1, ITGB1BP2, ITGB2, ITGB3, ITGB3BP, ITGB4, ITGB5,
ITGB7, ITGB8, ITGBL1, ITIH1, ITIH2, ITIH3, ITIH4, ITIH5, ITK, ITM2B, ITM2C, ITPA, ITPK1, ITPKA, ITPKB, ITPKC, ITPR1, ITPR2, ITPR3, ITPRID2, ITPRIP, ITPRIPL1, ITPRIPL2, ITSN1, ITSN2,
IVD, IVL, IVNS1ABP, IWS1, IZUMO1, IZUMO1R, IZUMO4, JADE1, JADE2, JADE3, JAG1, JAG2, JAGN1, JAK1, JAK2, JAK3, JAKMIP1, JAKMIP2, JAM2, JAM3, JAML, JARID2, JAZF1, JCAD, JDP2,
JHY, JKAMP, JMJD1C, JMJD4, JMJD6, JMJD7, JMJD8, JMY, JOSD1, JOSD2, JPH1, JPH2, JPH4, JPT1, JPT2, JRK, JRKL, JSRP1, JTB, JUN, JUNB, JUND, JUP, KAAG1, KALRN,
KANK1, KANK2, KANK3, KANK4, KANSL1, KANSL1L, KANSL2, KANSL3, KANTR, KARS1, KASH5, KAT14, KAT2A, KAT2B, KAT5, KAT6A, KAT6B, KAT7, KAT8, KATNA1, KATNAL1, KATNAL2, KATNB1, KATNBL1, KATNIP,
KAZALD1, KAZN, KBTBD11, KBTBD2, KBTBD3, KBTBD4, KBTBD6, KBTBD7, KBTBD8, KCMF1, KCNA1, KCNA3, KCNA5, KCNAB1, KCNAB2, KCNAB3, KCNB1, KCNB2, KCNC1, KCNC2, KCNC3, KCNC4, KCND1, KCND2, KCND3,
KCNF1, KCNG1, KCNG3, KCNH1, KCNH2, KCNH3, KCNH4, KCNH6, KCNH7, KCNH8, KCNIP1, KCNIP2, KCNIP3, KCNIP4, KCNJ1, KCNJ10, KCNJ11, KCNJ13, KCNJ15, KCNJ16, KCNJ2, KCNJ3, KCNJ4, KCNJ5, KCNJ5-AS1,
KCNJ6, KCNJ8, KCNK1, KCNK12, KCNK13, KCNK15, KCNK2, KCNK3, KCNK5, KCNK6, KCNK7, KCNK9, KCNMA1, KCNMB3, KCNMB4, KCNN1, KCNN2, KCNN3, KCNN4, KCNQ2, KCNQ3, KCNQ4, KCNQ5, KCNS2, KCNS3,
KCNT1, KCNT2, KCP, KCTD1, KCTD10, KCTD11, KCTD12, KCTD13, KCTD14, KCTD15, KCTD16, KCTD17, KCTD18, KCTD19, KCTD2, KCTD20, KCTD21, KCTD3, KCTD5, KCTD6, KCTD7, KCTD8, KCTD9, KDELR1, KDELR2,
KDELR3, KDF1, KDM1A, KDM1B, KDM2A, KDM2B, KDM3A, KDM3B, KDM4A, KDM4B, KDM4C, KDM4D, KDM5A, KDM5B, KDM5C, KDM5D, KDM6A, KDM6B, KDM7A, KDM8, KDR, KDSR, KEAP1, KGD4, KHDC1,
KHDC4, KHDRBS1, KHDRBS2, KHDRBS3, KHK, KHNYN, KHSRP, KIAA0040, KIAA0232, KIAA0319, KIAA0319L, KIAA0408, KIAA0513, KIAA0586, KIAA0753, KIAA0825, KIAA0930, KIAA1143, KIAA1191, KIAA1217, KIAA1328, KIAA1549, KIAA1549L, KIAA1586, KIAA1614,
KIAA1671, KIAA1755, KIAA1958, KIAA2012, KIAA2013, KICS2, KIDINS220, KIF11, KIF12, KIF13A, KIF13B, KIF14, KIF15, KIF16B, KIF17, KIF18A, KIF18B, KIF19, KIF1A, KIF1B, KIF1C, KIF20A, KIF20B, KIF21A, KIF21B,
KIF22, KIF23, KIF26A, KIF26B, KIF27, KIF2A, KIF2C, KIF3A, KIF3B, KIF3C, KIF4A, KIF5A, KIF5B, KIF5C, KIF6, KIF7, KIF9, KIFAP3, KIFBP, KIFC1, KIFC2, KIFC3, KIN, KIRREL1, KIRREL2,
KIRREL3, KISS1, KISS1R, KIT, KITLG, KIZ, KLB, KLC1, KLC2, KLC3, KLC4, KLF1, KLF10, KLF11, KLF13, KLF14, KLF15, KLF16, KLF2, KLF3, KLF4, KLF5, KLF6, KLF7, KLF8,
KLF9, KLHDC1, KLHDC10, KLHDC2, KLHDC3, KLHDC4, KLHDC7A, KLHDC8A, KLHDC8B, KLHDC9, KLHL10, KLHL11, KLHL12, KLHL17, KLHL18, KLHL2, KLHL20, KLHL21, KLHL22, KLHL23, KLHL24, KLHL25, KLHL26, KLHL27, KLHL28,
KLHL29, KLHL3, KLHL32, KLHL35, KLHL36, KLHL4, KLHL40, KLHL41, KLHL42, KLHL5, KLHL6, KLHL7, KLHL8, KLHL9, KLK10, KLK13, KLK2, KLK3, KLK4, KLK6, KLK8, KLKB1, KLLN, KLRC2, KLRG1,
KLRG2, KMO, KMT2A, KMT2B, KMT2C, KMT2D, KMT2E, KMT5A, KMT5B, KMT5C, KNCN, KNDC1, KNL1, KNOP1, KNSTRN, KNTC1, KPNA1, KPNA2, KPNA3, KPNA4, KPNA5, KPNA6, KPNA7, KPNB1, KPTN,
KRABD2, KRABD3, KRABD4, KRABD5, KRAS, KRCC1, KREMEN1, KREMEN2, KRI1, KRIT1, KRR1, KRT10, KRT10-AS1, KRT13, KRT14, KRT15, KRT18, KRT19, KRT35, KRT36, KRT4, KRT5, KRT7, KRT78, KRT8,
KRT80, KRT86, KRTAP10-9, KRTAP12-1, KRTAP2-3, KRTAP2-4, KRTAP3-1, KRTAP3-2, KRTAP5-6, KRTAP5-8, KRTAP9-2, KRTCAP2, KRTCAP3, KRTDAP, KSR1, KSR2, KTI12, KTN1, KXD1, KYAT1, KYAT3, KYNU, L1CAM, L1TD1, L2HGDH,
L3HYPDH, L3MBTL1, L3MBTL2, L3MBTL3, L3MBTL4, LACC1, LACRT, LACTB, LACTB2, LAD1, LAG3, LAGE3, LAMA1, LAMA2, LAMA3, LAMA4, LAMA5, LAMB1, LAMB2, LAMB3, LAMB4, LAMC1, LAMC2, LAMC3, LAMP1,
LAMP2, LAMP3, LAMTOR1, LAMTOR2, LAMTOR3, LAMTOR4, LAMTOR5, LANCL1, LANCL2, LAP3, LAPTM4A, LAPTM4B, LAPTM5, LARGE1, LARGE2, LARP1, LARP1B, LARP4, LARP4B, LARP6, LARP7, LARS1, LARS2, LAS1L, LASP1,
LASP1NB, LAT2, LATS1, LATS2, LAYN, LBH, LBHD1, LBHD2, LBR, LBX2, LCA5, LCA5L, LCAT, LCE3C, LCK, LCLAT1, LCMT1, LCMT2, LCN12, LCN8, LCN9, LCOR, LCORL, LCP1, LCTL,
LDAF1, LDAH, LDB1, LDB2, LDHA, LDHB, LDHC, LDHD, LDLR, LDLRAD2, LDLRAD3, LDLRAD4, LDLRAP1, LDOC1, LEAP2, LEF1, LEFTY1, LEKR1, LEMD1, LEMD2, LEMD3, LENG1, LENG8, LEO1, LEPR,
LEPROT, LEPROTL1, LETM1, LETM2, LETMD1, LFNG, LGALS1, LGALS3, LGALS3BP, LGALS8, LGALSL, LGI2, LGI3, LGI4, LGMN, LGR4, LGR5, LGR6, LHB, LHCGR, LHFPL2, LHFPL3, LHFPL4, LHFPL5, LHFPL6,
LHFPL7, LHPP, LHX1, LHX2, LHX3, LHX4, LHX5, LHX6, LHX8, LHX9, LIAS, LIAT1, LIF, LIFR, LIG1, LIG3, LIG4, LILRA4, LILRB1, LIMA1, LIMCH1, LIMD1, LIMD2, LIME1, LIMK1,
LIMK2, LIMS1, LIMS2, LIN28A, LIN28B, LIN37, LIN52, LIN54, LIN7A, LIN7B, LIN7C, LIN9, LINC02693, LINC02898, LINC03042, LINGO1, LINS1, LIPA, LIPC, LIPE, LIPG, LIPH, LIPT1, LIPT2, LITAF,
LITAFD, LIX1, LIX1L, LKAAEAR1, LLGL1, LLGL2, LLPH, LMAN1, LMAN1L, LMAN2, LMAN2L, LMBR1, LMBR1L, LMBRD1, LMBRD2, LMCD1, LMF1, LMF2, LMLN, LMNA, LMNB1, LMNB2, LMNTD1, LMNTD2, LMO2,
LMO4, LMO7, LMO7DN, LMOD1, LMTK1, LMTK2, LMTK3, LMX1A, LMX1B, LNP1, LNPEP, LNPK, LNX1, LNX2, LOC100505841, LOC102723971, LOC102724159, LOC102724594, LOC112694756, LOC402624, LOC440313, LOC441493, LOC645967, LOC730098, LONP1,
LONP2, LONRF1, LONRF2, LONRF3, LOX, LOXHD1, LOXL1, LOXL2, LOXL3, LOXL4, LPAR1, LPAR2, LPAR5, LPAR6, LPCAT1, LPCAT2, LPCAT3, LPCAT4, LPGAT1, LPIN1, LPIN2, LPIN3, LPP, LPXN, LRAT,
LRATD1, LRATD2, LRBA, LRCH1, LRCH2, LRCH3, LRCH4, LRFN2, LRFN3, LRFN4, LRFN5, LRGUK, LRIF1, LRIG1, LRIG2, LRIG3, LRMDA, LRP1, LRP10, LRP11, LRP12, LRP2, LRP2BP, LRP3, LRP4,
LRP5, LRP5L, LRP6, LRP8, LRPAP1, LRPPRC, LRR1, LRRC1, LRRC10B, LRRC14, LRRC14B, LRRC15, LRRC17, LRRC2, LRRC20, LRRC23, LRRC24, LRRC26, LRRC27, LRRC28, LRRC3, LRRC32, LRRC34, LRRC36, LRRC37A3,
LRRC37B, LRRC3B, LRRC3C, LRRC4, LRRC40, LRRC41, LRRC42, LRRC43, LRRC45, LRRC46, LRRC47, LRRC49, LRRC4B, LRRC4C, LRRC52, LRRC55, LRRC56, LRRC57, LRRC58, LRRC59, LRRC61, LRRC63, LRRC69, LRRC7, LRRC70,
LRRC71, LRRC73, LRRC74B, LRRC75A, LRRC75B, LRRC8A, LRRC8B, LRRC8C, LRRC8D, LRRC8E, LRRC9, LRRCC1, LRRD1, LRRFIP1, LRRFIP2, LRRIQ1, LRRIQ3, LRRIQ4, LRRK1, LRRK2, LRRN1, LRRN2, LRRN3, LRRN4, LRRN4CL,
LRRTM1, LRRTM2, LRRTM3, LRSAM1, LRTM2, LRTOMT, LRWD1, LSG1, LSM1, LSM10, LSM11, LSM12, LSM14A, LSM14B, LSM2, LSM3, LSM4, LSM5, LSM6, LSM7, LSM8, LSP1, LSR, LSS, LTA4H,
LTAP1, LTB, LTB4R, LTB4R2, LTBP1, LTBP2, LTBP3, LTBP4, LTBR, LTC4S, LTK, LTN1, LTO1, LTV1, LUC7L, LUC7L2, LUC7L3, LURAP1, LURAP1L, LUZP1, LVRN, LXN, LY6D, LY6E, LY6G5B,
LY6G5C, LY6G6D, LY6G6E, LY6H, LY6K, LY75, LYAR, LYL1, LYN, LYNX1, LYPD1, LYPD3, LYPD5, LYPD6, LYPD6B, LYPLA1, LYPLA2, LYPLAL1, LYRM1, LYRM2, LYRM4, LYRM7, LYRM9, LYSET, LYSMD1,
LYSMD2, LYSMD3, LYSMD4, LYST, LYZ, LZIC, LZTFL1, LZTR1, LZTS1, LZTS2, LZTS3, M1AP, M6PR, MAB21L1, MAB21L2, MAB21L3, MAB21L4, MACC1, MACF1, MACIR, MACO1, MACROD1, MACROD2, MACROH2A1, MACROH2A2,
MAD1L1, MAD2L1, MAD2L1BP, MAD2L2, MADCAM1, MADD, MAEA, MAEL, MAF, MAF1, MAFA, MAFB, MAFF, MAFG, MAFK, MAG, MAGEA10, MAGEA12, MAGEA4, MAGEB18, MAGEB3, MAGEC1, MAGED1, MAGED2, MAGEE1,
MAGEF1, MAGEH1, MAGEL2, MAGI1, MAGI2, MAGI3, MAGIX, MAGOH, MAGOHB, MAGT1, MAIP1, MAJIN, MAK, MAK16, MAL, MAL2, MALL, MALRD1, MALSU1, MALT1, MAMDC4, MAML1, MAML2, MAML3, MAMLD1,
MAMSTR, MAN1A1, MAN1A2, MAN1B1, MAN1C1, MAN2A1, MAN2A2, MAN2B1, MAN2B2, MAN2C1, MANBA, MANBAL, MANEA, MANEAL, MANF, MANSC1, MAOA, MAP1A, MAP1B, MAP1LC3A, MAP1LC3B, MAP1LC3B2, MAP1S, MAP2, MAP2K1,
MAP2K2, MAP2K3, MAP2K4, MAP2K5, MAP2K6, MAP2K7, MAP3K1, MAP3K10, MAP3K11, MAP3K12, MAP3K13, MAP3K14, MAP3K15, MAP3K19, MAP3K2, MAP3K20, MAP3K21, MAP3K3, MAP3K4, MAP3K5, MAP3K6, MAP3K7, MAP3K7CL, MAP3K8, MAP3K9,
MAP4, MAP4K1, MAP4K2, MAP4K3, MAP4K4, MAP4K5, MAP6, MAP6D1, MAP7, MAP7D1, MAP7D2, MAP7D3, MAP9, MAPDA, MAPK1, MAPK10, MAPK11, MAPK12, MAPK13, MAPK14, MAPK15, MAPK1IP1L, MAPK3, MAPK4, MAPK6,
MAPK7, MAPK8, MAPK8IP1, MAPK8IP2, MAPK8IP3, MAPK9, MAPKAP1, MAPKAPK2, MAPKAPK3, MAPKAPK5, MAPKBP1, MAPRE1, MAPRE2, MAPRE3, MAPT, MARCHF1, MARCHF10, MARCHF2, MARCHF3, MARCHF4, MARCHF5, MARCHF6, MARCHF7, MARCHF8, MARCHF9,
MARCKS, MARCKSL1, MARF1, MARK1, MARK2, MARK3, MARK4, MARS1, MARS2, MARVELD1, MARVELD2, MARVELD3, MASP2, MAST1, MAST2, MAST3, MAST4, MASTL, MAT1A, MAT2A, MAT2B, MATCAP1, MATCAP2, MATK, MATN1,
MATN2, MATN3, MATR3, MAU2, MAVS, MAX, MAZ, MB, MB21D2, MBD1, MBD2, MBD3, MBD3L1, MBD4, MBD5, MBD6, MBIP, MBLAC1, MBLAC2, MBNL1, MBNL2, MBNL3, MBOAT1, MBOAT2, MBOAT4,
MBOAT7, MBP, MBTD1, MBTPS1, MBTPS2, MC1R, MC3R, MC4R, MC5R, MCAM, MCAT, MCC, MCCC1, MCCC2, MCCD1, MCEE, MCF2, MCF2L, MCF2L2, MCFD2, MCIDAS, MCL1, MCM10, MCM2, MCM3,
MCM3AP, MCM4, MCM5, MCM6, MCM7, MCM8, MCM9, MCMBP, MCMDC2, MCOLN1, MCOLN2, MCOLN3, MCPH1, MCRIP1, MCRIP2, MCRS1, MCTP1, MCTP2, MCTS1, MCU, MCUB, MCUR1, MDC1, MDFI, MDFIC,
MDGA1, MDGA2, MDH1, MDH1B, MDH2, MDK, MDM2, MDM4, MDN1, MDP1, ME1, ME2, ME3, MEA1, MEAF6, MEAK7, MECOM, MECP2, MECR, MED1, MED10, MED11, MED12, MED12L, MED13,
MED13L, MED14, MED15, MED16, MED17, MED18, MED19, MED20, MED21, MED22, MED23, MED24, MED25, MED26, MED27, MED28, MED29, MED30, MED31, MED4, MED6, MED7, MED8, MED9, MEF2A,
MEF2B, MEF2C, MEF2D, MEFV, MEGF10, MEGF11, MEGF6, MEGF8, MEGF9, MEI1, MEIG1, MEIKIN, MEIOB, MEIOC, MEIOSIN, MEIS1, MEIS2, MEIS3, MELK, MELTF, MEMO1, MEN1, MEOX1, MEOX2, MEPCE,
MERTK, MESD, MESP1, MESP2, MEST, MET, METAP1, METAP1D, METAP2, METRN, METRNL, METTL1, METTL13, METTL14, METTL15, METTL16, METTL17, METTL18, METTL21A, METTL22, METTL23, METTL25, METTL25B, METTL26, METTL27,
METTL2A, METTL2B, METTL3, METTL4, METTL5, METTL6, METTL8, METTL9, MEX3A, MEX3B, MEX3C, MEX3D, MFAP1, MFAP2, MFAP3, MFAP3L, MFAP4, MFF, MFGE8, MFHAS1, MFN1, MFN2, MFNG, MFRP, MFSD1,
MFSD11, MFSD12, MFSD2A, MFSD2B, MFSD6, MFSD6L, MFSD8, MGA, MGARP, MGAT1, MGAT2, MGAT4A, MGAT4B, MGAT4C, MGAT5, MGAT5B, MGLL, MGME1, MGMT, MGP, MGRN1, MGST1, MGST2, MGST3, MIA,
MIA2, MIA3, MIB1, MIB2, MICAL1, MICAL2, MICAL3, MICALL1, MICALL2, MICB, MICOS10, MICOS10-NBL1, MICOS13, MICU1, MICU2, MICU3, MID1, MID1IP1, MID2, MIDEAS, MIDN, MIEF1, MIEF2, MIEN1, MIER1,
MIER2, MIER3, MIF, MIF4GD, MIGA1, MIGA2, MIIP, MILR1, MIMS1, MIMS2, MINAR1, MINDY1, MINDY2, MINDY3, MINDY4, MINDY4B, MINK1, MINPP1, MIOS, MIP, MIPEP, MIPOL1, MIR1915HG, MIR9-1HG, MIS12,
MIS18A, MIS18BP1, MISFA, MISO1, MISP, MISP3, MITD1, MITF, MIX23, MIXL1, MKI67, MKKS, MKLN1, MKNK1, MKNK2, MKRN1, MKRN2, MKRN2OS, MKRN3, MKS1, MKX, MLEC, MLF1, MLF2, MLH1,
MLH3, MLKL, MLLT1, MLLT10, MLLT11, MLLT3, MLLT6, MLNR, MLPH, MLST8, MLX, MLXIP, MLXIPL, MLYCD, MMAB, MMACHC, MMADHC, MMD, MME, MMGT1, MMP11, MMP14, MMP15, MMP16, MMP17,
MMP19, MMP2, MMP23B, MMP24, MMP24OS, MMP25, MMP26, MMP28, MMP7, MMP9, MMRN1, MMRN2, MMS19, MMS22L, MMUT, MN1, MNAT1, MND1, MNMIP1, MNS1, MNT, MNX1, MOAP1, MOB1A, MOB1B,
MOB3A, MOB3B, MOB3C, MOB4, MOCOS, MOCS2, MOCS3, MOGAT1, MOGAT2, MOGAT3, MOGS, MOK, MON1A, MON1B, MON2, MORC2, MORC3, MORC4, MORF4L1, MORF4L2, MORN1, MORN2, MORN3, MORN4, MORN5,
MOSMO, MOSPD1, MOSPD2, MOSPD3, MOV10, MOV10L1, MOXD1, MPC1, MPC2, MPDU1, MPDZ, MPG, MPHOSPH10, MPHOSPH6, MPHOSPH8, MPHOSPH9, MPI, MPIG6B, MPLKIP, MPND, MPP1, MPP2, MPP3, MPP7, MPPE1,
MPPED2, MPRIP, MPST, MPV17, MPV17L, MPV17L2, MPZ, MPZL1, MPZL2, MPZL3, MRAP2, MRAS, MRC2, MRE11, MREG, MRFAP1, MRFAP1L1, MRGBP, MRI1, MRM1, MRM2, MRM3, MRNIP, MRO, MROH1,
MROH5, MROH6, MROH8, MRPL1, MRPL10, MRPL11, MRPL12, MRPL13, MRPL14, MRPL15, MRPL16, MRPL17, MRPL18, MRPL19, MRPL2, MRPL20, MRPL21, MRPL22, MRPL24, MRPL27, MRPL28, MRPL3, MRPL30, MRPL32, MRPL33,
MRPL34, MRPL35, MRPL36, MRPL37, MRPL38, MRPL39, MRPL4, MRPL40, MRPL41, MRPL42, MRPL43, MRPL44, MRPL46, MRPL47, MRPL48, MRPL49, MRPL50, MRPL51, MRPL52, MRPL53, MRPL54, MRPL55, MRPL57, MRPL58, MRPL9,
MRPS10, MRPS11, MRPS12, MRPS14, MRPS15, MRPS16, MRPS17, MRPS18A, MRPS18B, MRPS18C, MRPS2, MRPS21, MRPS22, MRPS23, MRPS24, MRPS25, MRPS26, MRPS27, MRPS28, MRPS30, MRPS31, MRPS33, MRPS34, MRPS35, MRPS5,
MRPS6, MRPS7, MRPS9, MRRF, MRS2, MRTFA, MRTFB, MRTO4, MS4A14, MS4A3, MS4A4E, MS4A5, MS4A7, MS4A8, MSANTD2, MSANTD3, MSANTD4, MSC, MSH2, MSH3, MSH4, MSH5, MSH6, MSI1, MSI2,
MSL1, MSL2, MSL3, MSLNL, MSMB, MSMO1, MSMP, MSN, MSRA, MSRB1, MSRB2, MSRB3, MST1, MST1R, MSTO1, MSX1, MSX2, MT1B, MT1E, MT1F, MT1M, MT1X, MT2A, MT3, MTA1,
MTA2, MTA3, MTAP, MTARC1, MTARC2, MTBP, MTCH1, MTCH2, MTCL1, MTCL2, MTCL3, MTCP1, MTDH, MTERF1, MTERF2, MTERF3, MTERF4, MTF1, MTF2, MTFMT, MTFP1, MTFR1, MTFR1L, MTFR2, MTG1,
MTG2, MTHFD1, MTHFD1L, MTHFD2, MTHFD2L, MTHFR, MTHFS, MTHFSD, MTIF2, MTIF3, MTLN, MTM1, MTMR1, MTMR10, MTMR11, MTMR12, MTMR14, MTMR2, MTMR3, MTMR4, MTMR7, MTMR8, MTMR9, MTNAP1, MTNR1A,
MTNR1B, MTO1, MTOR, MTPAP, MTPN, MTR, MTRES1, MTREX, MTRF1, MTRF1L, MTRFR, MTRNR2L1, MTRNR2L4, MTRR, MTSS1, MTSS2, MTTP, MTURN, MTUS1, MTUS2, MTX1, MTX2, MTX3, MUC1, MUC12,
MUC19, MUC2, MUC20, MUC21, MUC3A, MUC5B, MUCL1, MUL1, MUS81, MUTYH, MVB12A, MVB12B, MVD, MVK, MVP, MX1, MX2, MXD1, MXD3, MXD4, MXI1, MXRA5, MXRA7, MYADM, MYB,
MYBBP1A, MYBL1, MYBL2, MYBPC1, MYBPC2, MYC, MYCBP, MYCBP2, MYCBPAP, MYCL, MYCN, MYD88, MYDGF, MYEF2, MYEOV, MYG1, MYH10, MYH11, MYH9, MYL10, MYL11, MYL12A, MYL12B, MYL3, MYL4,
MYL5, MYL6, MYL6B, MYLIP, MYLK, MYLK2, MYLK3, MYMK, MYMX, MYNN, MYO10, MYO15A, MYO15B, MYO18A, MYO18B, MYO19, MYO1A, MYO1B, MYO1C, MYO1D, MYO1E, MYO1F, MYO5A, MYO5B, MYO5C,
MYO6, MYO7A, MYO9A, MYO9B, MYOCD, MYOD1, MYOF, MYOG, MYOM1, MYORG, MYOZ3, MYPN, MYPOP, MYRF, MYRIP, MYSM1, MYT1, MYT1L, MYZAP, MZB1, MZF1, MZT1, MZT2A, MZT2B, N4BP1,
N4BP2, N4BP2L1, N4BP2L2, N4BP3, NAA10, NAA15, NAA16, NAA20, NAA25, NAA30, NAA35, NAA38, NAA40, NAA50, NAA60, NAA80, NAAA, NAALADL1, NAALADL2, NAB1, NAB2, NABP1, NABP2, NACA, NACAD,
NACC1, NACC2, NADK, NADK2, NADSYN1, NAE1, NAF1, NAGA, NAGK, NAGLU, NAGPA, NAGS, NAIF1, NALCN, NALF1, NALF2, NAMPT, NANOS1, NANOS3, NANP, NANS, NAP1L1, NAP1L2, NAP1L3, NAP1L4,
NAP1L5, NAPA, NAPB, NAPEPLD, NAPG, NAPRT, NARF, NARS1, NARS2, NASP, NAT1, NAT10, NAT14, NAT16, NAT8, NAT9, NATD1, NAV1, NAV2, NAV3, NAXD, NAXE, NBAS, NBDY, NBEA,
NBEAL1, NBEAL2, NBL1, NBN, NBPF1, NBPF11, NBPF12, NBPF15, NBPF19, NBPF3, NBPF9, NBR1, NCALD, NCAM1, NCAM2, NCAN, NCAPD2, NCAPD3, NCAPG, NCAPG2, NCAPH, NCAPH2, NCBP1, NCBP2, NCBP2AS2,
NCBP2L, NCBP3, NCCRP1, NCDN, NCEH1, NCF4, NCK1, NCK2, NCKAP1, NCKAP1L, NCKAP5, NCKAP5L, NCKIPSD, NCLN, NCMAP, NCOA1, NCOA2, NCOA3, NCOA4, NCOA5, NCOA6, NCOA7, NCOR1, NCOR2, NCR3LG1,
NCS1, NCSTN, NDC1, NDC80, NDE1, NDEL1, NDFIP1, NDFIP2, NDNF, NDOR1, NDRG1, NDRG2, NDRG3, NDRG4, NDST1, NDST2, NDST3, NDUFA1, NDUFA10, NDUFA11, NDUFA12, NDUFA13, NDUFA2, NDUFA3, NDUFA5,
NDUFA6, NDUFA7, NDUFA8, NDUFA9, NDUFAB1, NDUFAF1, NDUFAF2, NDUFAF3, NDUFAF4, NDUFAF5, NDUFAF6, NDUFAF7, NDUFAF8, NDUFB1, NDUFB10, NDUFB11, NDUFB2, NDUFB3, NDUFB4, NDUFB5, NDUFB6, NDUFB7, NDUFB8, NDUFB9, NDUFC1,
NDUFC2, NDUFC2-KCTD14, NDUFS1, NDUFS2, NDUFS3, NDUFS4, NDUFS5, NDUFS6, NDUFS7, NDUFS8, NDUFV1, NDUFV2, NDUFV3, NEB, NEBL, NECAB1, NECAB2, NECAB3, NECAP1, NECAP2, NECTIN1, NECTIN2, NECTIN3, NECTIN4, NEDD1,
NEDD4, NEDD4L, NEDD8, NEDD8-MDP1, NEDD9, NEFH, NEFM, NEGR1, NEIL1, NEIL2, NEIL3, NEK1, NEK10, NEK11, NEK2, NEK3, NEK4, NEK5, NEK6, NEK7, NEK8, NEK9, NELFA, NELFB, NELFCD,
NELFE, NELL2, NEMF, NEMP1, NEMP2, NENF, NEO1, NES, NET1, NETO1, NETO2, NEU1, NEU3, NEU4, NEURL1, NEURL1B, NEURL2, NEURL3, NEURL4, NEUROD1, NEUROD4, NEUROG2, NEUROG3, NEXN, NF1,
NF2, NFASC, NFAT5, NFATC1, NFATC2, NFATC2IP, NFATC3, NFATC4, NFE2, NFE2L1, NFE2L2, NFE2L3, NFIA, NFIB, NFIC, NFIL3, NFIX, NFKB1, NFKB2, NFKBIA, NFKBIB, NFKBID, NFKBIE, NFKBIL1, NFKBIZ,
NFRKB, NFS1, NFU1, NFX1, NFXL1, NFYA, NFYB, NFYC, NGDN, NGEF, NGF, NGFR, NGLY1, NGRN, NHEJ1, NHERF1, NHERF2, NHLRC1, NHLRC2, NHLRC3, NHLRC4, NHP2, NHS, NHSL1, NHSL2,
NHSL3, NIBAN1, NIBAN2, NIBAN3, NICN1, NICOL1, NID1, NID2, NIF3L1, NIFK, NIM1K, NIN, NINJ1, NINL, NIP7, NIPA1, NIPA2, NIPAL1, NIPAL2, NIPAL3, NIPAL4, NIPBL, NIPSNAP1, NIPSNAP2, NIPSNAP3A,
NIPSNAP3B, NISCH, NIT1, NIT2, NKAIN1, NKAIN2, NKAIN3, NKAIN4, NKAP, NKAPD1, NKD1, NKD2, NKIRAS1, NKIRAS2, NKPD1, NKRF, NKTR, NKX1-2, NKX2-2, NKX2-3, NKX2-6, NKX2-8, NKX3-1, NKX3-2, NKX6-1,
NLE1, NLGN1, NLGN2, NLGN3, NLGN4X, NLGN4Y, NLK, NLN, NLRC5, NLRP1, NLRP12, NLRP14, NLRP3, NLRX1, NMB, NMBR, NMD3, NME1, NME2, NME3, NME4, NME5, NME6, NME7, NME9,
NMI, NMNAT1, NMNAT2, NMNAT3, NMRAL1, NMRK1, NMRK2, NMT1, NMT2, NMU, NMUR1, NNAT, NNMT, NNT, NOA1, NOAZFP, NOB1, NOC2L, NOC3L, NOC4L, NOCT, NOD1, NOG, NOL10, NOL11,
NOL12, NOL3, NOL4, NOL4L, NOL6, NOL7, NOL8, NOL9, NOLC1, NOM1, NOMO2, NOMO3, NONO, NOP10, NOP14, NOP16, NOP2, NOP53, NOP56, NOP58, NOP9, NOPCHAP1, NOS1AP, NOS3, NOSIP,
NOSTRIN, NOTCH1, NOTCH2, NOTCH2NLA, NOTCH4, NOTUM, NOVA1, NOVA2, NOX4, NOX5, NOXA1, NOXO1, NPAS1, NPAS2, NPAS3, NPAS4, NPAT, NPB, NPC1, NPC1L1, NPC2, NPDC1, NPEPL1, NPEPPS, NPFF,
NPHP1, NPHP3, NPHP4, NPHS1, NPIPB2, NPL, NPLOC4, NPM1, NPM2, NPM3, NPNT, NPPB, NPPC, NPR1, NPR2, NPR3, NPRL2, NPRL3, NPTN, NPTX1, NPTX2, NPTXR, NPVF, NPW, NPY1R,
NPY2R, NPY5R, NQO1, NQO2, NR0B1, NR0B2, NR1D1, NR1D2, NR1H2, NR1H3, NR1I2, NR2C1, NR2C2, NR2C2AP, NR2E1, NR2E3, NR2F1, NR2F2, NR2F6, NR3C1, NR3C2, NR4A1, NR4A2, NR4A3, NR5A1,
NR5A2, NR6A1, NRARP, NRAS, NRBF2, NRBP1, NRBP2, NRCAM, NRDC, NRDE2, NREP, NRF1, NRG1, NRG2, NRG3, NRG4, NRGN, NRIP1, NRIP3, NRK, NRL, NRM, NRN1, NRN1L, NRP1,
NRP2, NRROS, NRSN2, NRTN, NRXN1, NRXN2, NRXN3, NSA2, NSD1, NSD2, NSD3, NSDHL, NSFL1C, NSG1, NSG2, NSL1, NSMAF, NSMCE1, NSMCE2, NSMCE3, NSMCE4A, NSMF, NSRP1, NSUN2, NSUN3,
NSUN4, NSUN5, NSUN6, NSUN7, NT5C, NT5C2, NT5C3A, NT5C3B, NT5DC1, NT5DC2, NT5DC3, NT5DC4, NT5E, NT5M, NTAN1, NTAQ1, NTF3, NTHL1, NTMT1, NTN1, NTN3, NTN4, NTNG1, NTNG2, NTPCR,
NTRK1, NTRK2, NTRK3, NTSR1, NTSR2, NUAK1, NUAK2, NUB1, NUBP1, NUBP2, NUBPL, NUCB1, NUCB2, NUCKS1, NUCLEOLIN, NUDC, NUDCD1, NUDCD2, NUDCD3, NUDT1, NUDT11, NUDT12, NUDT13, NUDT14, NUDT15,
NUDT16, NUDT16L1, NUDT17, NUDT18, NUDT19, NUDT2, NUDT21, NUDT22, NUDT3, NUDT4, NUDT4B, NUDT5, NUDT6, NUDT7, NUDT8, NUDT9, NUF2, NUFIP1, NUFIP2, NUMA1, NUMB, NUMBL, NUP107, NUP133, NUP153,
NUP155, NUP160, NUP188, NUP205, NUP210, NUP210L, NUP214, NUP35, NUP37, NUP42, NUP43, NUP50, NUP54, NUP58, NUP62, NUP62CL, NUP85, NUP88, NUP93, NUP98, NUPR1, NUS1, NUSAP1, NUTF2, NUTM1,
NVL, NWD1, NWD2, NXF1, NXF3, NXN, NXNL2, NXPE3, NXPH1, NXPH3, NXPH4, NXT1, NXT2, NYAP1, NYAP2, NYNRIN, OAF, OARD1, OAS1, OAS3, OASL, OAT, OAZ1, OAZ2, OAZ3,
OBI1, OBSCN-AS1, OBSL1, OCA2, OCC1, OCEL1, OCIAD1, OCIAD2, OCLN, OCRL, OCSTAMP, ODAD1, ODAD2, ODAD3, ODAD4, ODAM, ODAPH, ODC1, ODF2, ODF2L, ODR4, OFD1, OGA, OGDH, OGDHL,
OGFOD1, OGFOD2, OGFOD3, OGFR, OGFRL1, OGG1, OGT, OIP5, OLA1, OLFM1, OLFM2, OLFM3, OLFML2A, OLFML2B, OLFML3, OLIG2, OLIG3, OMA1, OMP, ONECUT1, ONECUT2, OOEP, OOSP2, OPA1, OPA3,
OPALIN, OPCML, OPHN1, OPLAH, OPN1SW, OPN3, OPN5, OPRL1, OPRM1, OPTC, OPTN, OR10A3, OR10A5, OR10H1, OR10X1, OR13J1, OR1L8, OR1N2, OR2A14, OR2AT4, OR2H1, OR2I1, OR4K5, OR51B5, OR51Q1,
OR52E8, OR52N2, OR5AC2, OR5F1, OR5K4, OR6J1, OR6P1, OR6S1, OR7G3, OR8B4, OR8D1, OR9A4, ORAI1, ORAI2, ORAI3, ORC1, ORC2, ORC3, ORC4, ORC5, ORC6, ORMDL1, ORMDL2, ORMDL3, OS9,
OSBP, OSBP2, OSBPL10, OSBPL11, OSBPL1A, OSBPL2, OSBPL3, OSBPL5, OSBPL6, OSBPL7, OSBPL8, OSBPL9, OSCAR, OSCP1, OSER1, OSGEP, OSGEPL1, OSGIN1, OSGIN2, OSMR, OSR1, OSR2, OST4, OSTC, OSTF1,
OSTM1, OTOP2, OTUB1, OTUB2, OTUD1, OTUD3, OTUD4, OTUD5, OTUD6B, OTUD7A, OTUD7B, OTULIN, OTULINL, OTX1, OTX2, OVCA2, OVOL1, OVOL2, OVOL3, OXA1L, OXCT1, OXLD1, OXNAD1, OXR1, OXSM,
OXSR1, OXTR, P2RX1, P2RX2, P2RX3, P2RX4, P2RX5, P2RX6, P2RX7, P2RY1, P2RY11, P2RY14, P2RY2, P2RY6, P2RY8, P3H1, P3H2, P3H3, P3H4, P4HA1, P4HA2, P4HA3, P4HB, P4HTM, PA2G4,
PAAF1, PAAT, PABIR1, PABIR2, PABIR3, PABPC1, PABPC1L, PABPC4, PABPC4L, PABPN1, PACC1, PACRG, PACRGL, PACS1, PACS2, PACSIN1, PACSIN2, PACSIN3, PADI1, PADI2, PADI6, PAF1, PAFAH1B1, PAFAH1B2, PAFAH1B3,
PAFAH2, PAG1, PAGE4, PAGR1, PAH, PAICS, PAIP1, PAIP2, PAIP2B, PAK1, PAK1IP1, PAK2, PAK3, PAK4, PAK5, PAK6, PALB2, PALD1, PALLD, PALM, PALM2AKAP2, PALM3, PALMD, PALS1, PALS2,
PAM, PAM16, PAMR1, PAN2, PAN3, PANK1, PANK2, PANK3, PANK4, PANO1, PANX1, PANX2, PAOX, PAPLN, PAPOLA, PAPOLG, PAPPA, PAPSS1, PAPSS2, PAQR3, PAQR4, PAQR5, PAQR8, PAQR9, PARD3,
PARD3B, PARD6A, PARD6B, PARD6G, PARG, PARK7, PARL, PARM1, PARN, PARP1, PARP10, PARP11, PARP12, PARP14, PARP15, PARP16, PARP2, PARP3, PARP4, PARP6, PARP8, PARP9, PARPBP, PARS2, PARVA,
PARVB, PASD1, PASK, PATJ, PATL1, PATL2, PATZ1, PAWR, PAX2, PAX5, PAX6, PAX7, PAX8, PAX9, PAXBP1, PAXIP1, PAXX, PBDC1, PBK, PBLD, PBRM1, PBX1, PBX2, PBX3, PBX4,
PBXIP1, PC, PCBD1, PCBD2, PCBP1, PCBP2, PCBP3, PCBP4, PCCA, PCCB, PCDH1, PCDH10, PCDH12, PCDH17, PCDH18, PCDH19, PCDH7, PCDH8, PCDH9, PCDHA10, PCDHA12, PCDHA13, PCDHA2, PCDHA7, PCDHA8,
PCDHAC1, PCDHAC2, PCDHB1, PCDHB2, PCDHB3, PCDHB6, PCDHB9, PCDHGA1, PCDHGA10, PCDHGA6, PCDHGA7, PCDHGB1, PCDHGB6, PCDHGB7, PCDHGC3, PCDHGC4, PCDHGC5, PCED1A, PCED1B, PCF11, PCGF1, PCGF2, PCGF3, PCGF5, PCGF6,
PCID2, PCIF1, PCK1, PCK2, PCLAF, PCLO, PCM1, PCMT1, PCMTD1, PCMTD2, PCNA, PCNP, PCNT, PCNX1, PCNX2, PCNX3, PCNX4, PCOLCE, PCOLCE2, PCP4, PCP4L1, PCSK1, PCSK2, PCSK4, PCSK5,
PCSK6, PCSK7, PCSK9, PCTP, PCYOX1, PCYOX1L, PCYT1A, PCYT2, PDAP1, PDCD10, PDCD11, PDCD1LG2, PDCD2, PDCD2L, PDCD4, PDCD5, PDCD6, PDCD6IP, PDCD7, PDCL, PDCL3, PDE10A, PDE11A, PDE12, PDE1A,
PDE1B, PDE1C, PDE2A, PDE3A, PDE3B, PDE4A, PDE4B, PDE4C, PDE4D, PDE4DIP, PDE5A, PDE6B, PDE6D, PDE7A, PDE7B, PDE8A, PDE8B, PDE9A, PDF, PDGFA, PDGFB, PDGFC, PDGFD, PDGFRA, PDGFRB,
PDGFRL, PDHA1, PDHA2, PDHB, PDHX, PDIA3, PDIA4, PDIA5, PDIA6, PDIK1L, PDILT, PDK1, PDK2, PDK3, PDK4, PDLIM1, PDLIM2, PDLIM3, PDLIM4, PDLIM5, PDLIM7, PDP1, PDP2, PDPK1, PDPR,
PDRG1, PDS5A, PDS5B, PDSS1, PDSS2, PDX1, PDXDC1, PDXK, PDXP, PDZD11, PDZD2, PDZD4, PDZD7, PDZD8, PDZD9, PDZK1, PDZK1IP1, PDZRN3, PEA15, PEAK1, PEAK3, PEAR1, PEBP1, PEBP4, PECAM1,
PECR, PEDS1, PEDS1-UBE2V1, PEF1, PEG10, PEG3, PELI1, PELI2, PELI3, PELO, PELP1, PEMT, PENK, PEPD, PER1, PER2, PER3, PERCC1, PERM1, PERP, PES1, PET100, PET117, PEX1, PEX10,
PEX11A, PEX11B, PEX11G, PEX12, PEX13, PEX14, PEX16, PEX19, PEX2, PEX26, PEX3, PEX39, PEX5, PEX5L, PEX6, PEX7, PF4, PFAS, PFDN1, PFDN2, PFDN4, PFDN5, PFDN6, PFKFB1, PFKFB2,
PFKFB3, PFKFB4, PFKL, PFKM, PFKP, PFN1, PFN2, PFN3, PFN4, PGAM1, PGAM2, PGAM5, PGAP1, PGAP2, PGAP3, PGAP4, PGAP6, PGBD1, PGBD2, PGBD3, PGBD4, PGBD5, PGC, PGCKA1, PGD,
PGF, PGGHG, PGGT1B, PGK1, PGK2, PGLS, PGM1, PGM2, PGM2L1, PGM3, PGP, PGPEP1, PGR, PGRMC1, PGRMC2, PGS1, PHACTR1, PHACTR2, PHACTR3, PHACTR4, PHAF1, PHAX, PHB1, PHB2, PHC1,
PHC2, PHC3, PHETA1, PHETA2, PHF1, PHF10, PHF11, PHF12, PHF13, PHF14, PHF19, PHF2, PHF20, PHF20L1, PHF21A, PHF21B, PHF23, PHF24, PHF3, PHF5A, PHF6, PHF7, PHF8, PHGDH, PHIP,
PHKA1, PHKA2, PHKB, PHKG1, PHKG2, PHLDA1, PHLDA2, PHLDA3, PHLDB1, PHLDB2, PHLDB3, PHLPP1, PHLPP2, PHOSPHO1, PHOSPHO2, PHOX2A, PHPT1, PHRF1, PHTF1, PHTF2, PHYH, PHYHD1, PHYHIP, PHYHIPL, PHYKPL,
PI16, PI3, PI4K2A, PI4K2B, PI4KA, PI4KB, PIANP, PIAS1, PIAS2, PIAS3, PIAS4, PIBF1, PICALM, PICK1, PIDD1, PIERCE1, PIERCE2, PIEZO1, PIEZO2, PIF1, PIGA, PIGB, PIGBOS1, PIGC, PIGF

Transcription factor: SIN3A (SIN3 transcription regulator family member A)
